Organism: Schizosaccharomyces pombe
Source: PomBase single-locus phenotype annotations

Genes whose perturbation gives this phenotype (1):
- sfr1 (DNA recombination mediator Sfr1): sfr1-N (partial_amino_acid_deletion, Not assayed or wild type, Enzyme assay data) PMID:32204793

Phenotype: abolished positive regulation of ATPase activity
A regulation phenotype observed in the vegetative growth phase of the life cycle in which positive regulation of an ATPase activity does not occur.
Identifier: FYPO:0007361
Synonyms: abolished positive regulation of ATPase activity during vegetative growth; positive regulation of ATPase activity abolished
Parent terms: is a abnormal regulation of catalytic activity
